4-CHLOROMERCURIBENZOIC ACID
Homo sapiens, DGIdb

Targets (28):
- ALDH1A1 (aldehyde dehydrogenase 1 family member A1): DTC
- ALOX15 (arachidonate 15-lipoxygenase): DTC
- ALOX15B (arachidonate 15-lipoxygenase type B): DTC
- AR (androgen receptor): DTC
- BAZ2B (bromodomain adjacent to zinc finger domain 2B): DTC
- CASP1 (caspase 1): DTC
- CBX1 (chromobox 1): DTC
- CYP2C19 (cytochrome P450 family 2 subfamily C member 19): DTC
- CYP2C9 (cytochrome P450 family 2 subfamily C member 9): DTC
- CYP2D6 (cytochrome P450 family 2 subfamily D member 6 (gene/pseudogene)): DTC
- CYP3A4 (cytochrome P450 family 3 subfamily A member 4): DTC
- EHMT2 (euchromatic histone lysine methyltransferase 2): DTC
- FEN1 (flap structure-specific endonuclease 1): DTC
- GLA (galactosidase alpha): DTC
- HPGD (15-hydroxyprostaglandin dehydrogenase): DTC
- HSD17B10 (hydroxysteroid 17-beta dehydrogenase 10): DTC
- IDH1 (isocitrate dehydrogenase (NADP(+)) 1): DTC
- KAT2A (lysine acetyltransferase 2A): DTC
- KDM4A (lysine demethylase 4A): DTC
- MPHOSPH8 (M-phase phosphoprotein 8): DTC
- NFE2L2 (NFE2 like bZIP transcription factor 2): DTC
- PKM (pyruvate kinase M1/2): DTC
- PLK1 (polo like kinase 1): DTC
- POLB (DNA polymerase beta): DTC
- POLI (DNA polymerase iota): DTC
- RGS4 (regulator of G protein signaling 4): DTC
- TDP1 (tyrosyl-DNA phosphodiesterase 1): DTC
- VDR (vitamin D receptor): DTC
